facial cleft
Mus musculus (genes given as human orthologs), Harmonizome dataset MPO Gene-Phenotype Associations

A congenital malformation with a cleft (gap or opening) in the face. (Human Phenotype Ontology, HP_0002006)

Link: http://www.informatics.jax.org/searches/Phat.cgi?id=MP:0008797
Set type: phenotype
Association: gene-phenotype associations from phenotyping studies of knockout mice
Measurement: association by various assays depending on phenotype

Genes (21):
WDPCP, GRHL2, RDH10, SHROOM3, CTNNB1, CECR2, TFAP2A, SKI, TULP3, PAK1IP1, SUMO1, TRIM71, PDGFRA, GTF2IRD1, GTF2I, APAF1, TACC3, ZEB1, FBXO11, ALX3, TBC1D32
